# cardiac muscle cell development (GO:0055013)

Organism: Drosophila melanogaster
Source: FlyEnrichr library GO Biological Process GeneRIF
Set type: genes linked to the term through PubMed papers that mention both

Genes (12):
- Mondo (mondo)
- twi (twist)
- tin (tinman)
- DAAM (Dishevelled Associated Activator of Morphogenesis)
- Dscam1 (Down syndrome cell adhesion molecule 1)
- foxo (forkhead box, sub-group O)
- dia (diaphanous)
- Fmr1 (Fragile X messenger ribonucleoprotein 1)
- wupA (wings up A)
- Him (Holes in muscle)
- rhea (rhea)
- eve (even skipped)
